Disease: Hypertension in children
Species: Homo sapiens
Database: DisGeNET, all sources
UMLS: C3826157
Class: Disease or Syndrome

Score below 0.1, mostly text-mined (12):
REN, SERPINF2, BCS1L, EDN1, ELN, FBL, ABCB1, SLC6A4, TNF, VEGFA, ADIPOQ, ZNF469
